Organism: Mus musculus
Source: Mouse Genome Informatics, Mammalian Phenotype annotations of single-gene genotypes

Genes whose perturbation gives this phenotype (1):
- Mmp14 (matrix metallopeptidase 14 (membrane-inserted)): Mmp14<tm1Ktry>/Mmp14<tm1Ktry> PMID:10737763

Phenotype: abnormal cranial vertex morphology
any structural anomaly of the midline bony landmark at the most superior part of the calvaria, near the midpoint of the sagittal suture (i.e. between the bregma and lambda)
Identifier: MP:0030225
Parent terms: is a abnormal cranium morphology
